subacute
Homo sapiens, Harmonizome dataset GeneRIF Biological Term Annotations

Set type: biological term
Association: gene-biological term associations from literature-supported statements describing functions of genes
Measurement: association by literature curation

Genes (34):
- ACE (angiotensin I converting enzyme)
- APOE (apolipoprotein E)
- BTD (biotinidase)
- C1QA (complement C1q A chain)
- CASP3 (caspase 3)
- CRP (C-reactive protein)
- CX3CL1 (C-X3-C motif chemokine ligand 1)
- FASLG (Fas ligand)
- IFNA1 (interferon alpha 1)
- IFNG (interferon gamma)
- IL13 (interleukin 13)
- IL17A (interleukin 17A)
- IL17F (interleukin 17F)
- IL18 (interleukin 18)
- IL2 (interleukin 2)
- IL2RA (interleukin 2 receptor subunit alpha)
- IL4 (interleukin 4)
- IL6ST (interleukin 6 cytokine family signal transducer)
- MBP (myelin basic protein)
- MMP9 (matrix metallopeptidase 9)
- PDCD1 (programmed cell death 1)
- PON3 (paraoxonase 3)
- PRF1 (perforin 1)
- S100B (S100 calcium binding protein B)
- SAA1 (serum amyloid A1)
- SCN11A (sodium voltage-gated channel alpha subunit 11)
- SPP1 (secreted phosphoprotein 1)
- STAT3 (signal transducer and activator of transcription 3)
- SURF1 (SURF1 cytochrome c oxidase assembly factor)
- TIMP1 (TIMP metallopeptidase inhibitor 1)
- TLR3 (toll like receptor 3)
- TLR4 (toll like receptor 4)
- TNF (tumor necrosis factor)
- VASP (vasodilator stimulated phosphoprotein)
